Organism: Rattus norvegicus
Source: miEAA, miRWalk Pathways mature

microRNAs (6):
rno-miR-1-3p rno-miR-21-5p rno-miR-293-5p rno-miR-29c-3p rno-miR-328a-3p rno-miR-338-3p

microRNA set: rno04260 Cardiac muscle contraction
